Lymphoma, Non-Hodgkin
Homo sapiens, Comparative Toxicogenomics Database

Identifier: MESH:D008228

Marker or mechanism genes (18):
- BCL6 (BCL6 transcription repressor): PMID 25543051
- BCL10 (BCL10 immune signaling adaptor): OMIM 605027
- TFRC (transferrin receptor): PMID 16904380
- MTHFR (methylenetetrahydrofolate reductase): PMID 17488658
- HLA-DRB1 (major histocompatibility complex, class II, DR beta 1): PMID 22096508
- EPHX1 (epoxide hydrolase 1): PMID 11406608
- RAD54B (RAD54 homolog B): OMIM 605027
- BCL2 (BCL2 apoptosis regulator): PMID 26239085, 3287162
- CHEK2 (checkpoint kinase 2): PMID 26506619
- CASP10 (caspase 10): OMIM 605027
- TYMS (thymidylate synthetase): PMID 16365025
- RAD54L (RAD54 like): OMIM 605027
- CYP2E1 (cytochrome P450 family 2 subfamily E member 1): PMID 11406608
- PRF1 (perforin 1): OMIM 605027
- CBS (cystathionine beta-synthase): PMID 17119116
- BHMT (betaine--homocysteine S-methyltransferase): PMID 17119116
- FPGS (folylpolyglutamate synthase): PMID 17119116
- SHMT1 (serine hydroxymethyltransferase 1): PMID 17119116

Therapeutic target genes (3):
- CSF2 (colony stimulating factor 2): PMID 11486401, 11732872, 7680712
- CSF3 (colony stimulating factor 3): PMID 11911406
- IFNA2 (interferon alpha 2): PMID 7515650
